apolipoprotein c-III deficiency
Homo sapiens, GenCC gene-disease validity submissions

Identifier: MONDO:0013534

Genes (1):
- APOC3 (apolipoprotein C3): limited (autosomal dominant, PanelApp Australia) PMID:19074352
